Organism: Mus musculus (genes given as human orthologs)
Source: Harmonizome dataset MPO Gene-Phenotype Associations
Set type: phenotype
Association: gene-phenotype associations from phenotyping studies of knockout mice
Measurement: association by various assays depending on phenotype

Genes (6):
- PITX2 (paired like homeodomain 2)
- CFC1 (cryptic, EGF-CFC family member 1)
- NTF3 (neurotrophin 3)
- IFT88 (intraflagellar transport 88)
- MEGF8 (multiple EGF like domains 8)
- DNAH5 (dynein axonemal heavy chain 5)

Gene list: anomalous pulmonary venous connection
abnormal development and attachment of the four pulmonary veins that normally attach to the left atrium of the heart, resulting in either partial or complete anomalous drainage back into the systemic venous circulation via an anomalous connection to the right atrium, the superior or inferior vena cava, the innominate vein, the coronary sinus or the left subclavian artery (Mammalian Phenotype Ontology, MP_0010440)
Link: http://www.informatics.jax.org/searches/Phat.cgi?id=MP:0010440
